Gene list: hsa-miR-448
Species: Homo sapiens
Database: Harmonizome dataset TargetScan Predicted Nonconserved microRNA Targets
Description: microRNA 448. microRNAs (miRNAs) are short (20-24 nt) non-coding RNAs that are involved in post-transcriptional regulation of gene expression in multicellular organisms by affecting both the stability and translation of mRNAs. miRNAs are transcribed by RNA polymerase II as part of capped and polyadenylated primary transcripts (pri-miRNAs) that can be either protein-coding or non-coding. The primary transcript is cleaved by the Drosha ribonuclease III enzyme to produce an approximately 70-nt stem-loop precursor miRNA (pre-miRNA), which is further cleaved by the cytoplasmic Dicer ribonuclease to generate the mature miRNA and antisense miRNA star (miRNA*) products. The mature miRNA is incorporated into a RNA-induced silencing complex (RISC), which recognizes target mRNAs through imperfect base pairing with the miRNA and most commonly results in translational inhibition or destabilization of the target mRNA. The RefSeq represents the predicted microRNA stem-loop. [provided by RefSeq, Sep 2009] (NCBI Entrez Gene Database, 554212)
Link: http://www.targetscan.org/cgi-bin/targetscan/vert_70/targetscan.cgi?mirg=hsa-miR-448
Set type: microRNA
Association: target gene-microRNA associations predicted using nonconserved miRNA seed sequences
Measurement: association by computational motif search

Genes (342):
AURKA, BLOC1S6, DZIP1L, CBLL2, FAM216B, PPIP5K2, USP6NL, PDE6C, KIAA1210, RBFA, PRKCB, CRY1, EEF1AKMT2, SGPP1, ZFY, MGAM, TMEM171, MRAP, ANKRD46, CFAP119, CATSPERB, NEDD1, TRMT11, OR2L13, TMOD2,
NAAA, UBE2W, DCHS2, CORO2A, MAGEA6, KIF7, MAGEA3, GTF3C3, RIGI, SLC7A6, PSMA8, ADD3, ZFP3, ACOX2, FAS, SPTLC3, FANCF, TLR4, C8orf33, SRSF11, ABCA10, HSBP1L1, PCDH7, NPR2, ZNF555,
FBXO30, ZNF366, TBC1D8B, SPIRE1, OGFOD1, H3-5, RNFT1, RNF103-CHMP3, FOXR2, PGR, POU2AF3, RBBP7, FRMD6, COL19A1, FER1L5, CUL4A, ZNF80, S1PR3, USP28, MCM9, CNMD, CEP162, CHMP3, ARMCX3, ORC6,
SNRPB2, HSPA2, FPGT-TNNI3K, ARMH4, ANO5, LEPROTL1, KL, LSM1, ZNF660, FGL1, LHFPL6, GDF6, RNF7, UPRT, CTTN, PCDHB14, DSG1, SLC9A4, IRX2, ZNF677, PLA2G4A, TNNI3K, BMS1, EID2B, SYNPO2,
PMP2, APPL1, CNKSR2, SF3B1, DOCK9, TRMT61B, DSTN, ABLIM3, AGAP6, AGAP5, ZNF41, FYTTD1, RCCD1, CACNA1I, MVB12B, TRDN, NIP7, PKHD1, EARS2, AGAP4, SALL4, MAK, STAT5A, GOLGA5, ZDHHC15,
ANKRD42, BET1, TMEM26, DISC1, DNAAF6, SFXN1, SIX1, C11orf71, PHF13, CLRN1, ALDH8A1, SGTB, TRAPPC3L, ABHD3, TBX22, RIOX2, ZNF485, KLHL24, PARD3, MPPED2, C6orf118, ADRA1A, ZDHHC2, RGPD1, COMMD6,
NEK2, SETDB2, CHRNA9, UEVLD, EFCAB7, SLC5A7, ANKRD29, SLC12A1, COPS7A, SLC12A2, DAPK1, UQCC6, GNRHR, LTN1, NETO1, MSTN, MAF, UTP23, STIM2, DPH6, ROCK2, ADAMTS18, FNDC1, ZNF135, DMRT2,
PIERCE1, F2R, MAP2K6, ZNF12, ENPP4, ZNF44, LINC03122, SMARCA5, MARCHF6, C1QTNF9, ZNF181, DDX18, VCF2, DHFR, GPT2, ZSCAN31, CATSPERE, ENKUR, PLSCR5, TMEM196, DYRK3, MIPOL1, CRAMP1, PAQR8, SLC10A7,
CLDN10, LRRC17, BEND7, ELF1, SEPTIN6, SHQ1, PIK3R1, NEK6, SLC39A8, NUP42, KLHL6, RAB40B, TIMMDC1, SAMD9L, FASTKD2, RBM41, UBA6, CTNND1, CC2D2A, IL36RN, CYBRD1, IFIT5, CCR5, YES1, RBBP9,
COCH, RNF168, PRDM5, PHF10, ARPP21, FIGNL1, PUS10, KLHDC2, CDK12, DSG2, SLC6A14, CEP128, NAPEPLD, TMEM163, FBXO33, SLC44A3, TMCC1, MAGEA4, GATC, TRIM67, CLEC2B, NEXMIF, ANGPTL2, GUCY1A1, CD40,
ZNF302, FGB, ZNF277, HSD17B7, XPNPEP3, DEF8, MRGPRX3, CNOT4, MICU3, MBLAC2, PKIB, AGPAT5, KIAA0319, CEP20, ZCCHC12, SLF1, AGO3, PLSCR1, CRPPA, RGL1, WNT5A, PRKAA1, TTLL7, ZNF286B, PTGER3,
CERS3, ZNF286A, RAB3B, HOXA11, PRNP, AK5, AK2, AMER2, H2AJ, RAB3GAP2, ZNF607, GLYATL3, HTATSF1, TAGAP, CDH10, SPESP1, PLEK, NT5DC1, BNIP2, NT5C3A, REXO2, SOX14, PRMT2, QDPR, DCDC1,
MBNL2, ZNF711, THAP6, TSC22D1, PTPN22, HPRT1, DACT1, BCL2, CCDC152, CCDC144A, TTC33, GDAP1, DSC1, WDHD1, GM2A, MYRIP, ZNF674, ZNF22-AS1, REPS1, WDR59, ST8SIA4, HOXA9, ITM2B, SNRNP27, PEPD,
AVIL, SERBP1, DEUP1, ECHDC1, ZXDC, POP1, INTS6, PAPOLB, IL22RA2, ERG28, ERAP2, GLIS1, EXOC8, RAPGEF6, PIK3C2G, ATOSA, GBE1
